# PD230187

Organism: Homo sapiens
Source: Probes & Drugs

Targets (4):
- ALDH1A1 (aldehyde dehydrogenase 1 family member A1): biochemical pActivity 6.9
- ALOX15 (arachidonate 15-lipoxygenase): biochemical pActivity 4.8
- AMPC: biochemical pActivity 5.5
- TSHR (thyroid stimulating hormone receptor): biochemical pActivity 5.3
